Term: ICD10:I
Species: Homo sapiens
Database: DISEASES (Jensen lab), knowledge channel; confidence from 1 to 5

Genes annotated directly (1):
- NPPA (natriuretic peptide A): confidence 4, AmyCo; UniProtKB-KW | confidence 5, MedlinePlus

Genes annotated directly: confidence 4, UniProtKB-KW (75):
- IPO8 (importin 8)
- NDUFB11 (NADH:ubiquinone oxidoreductase subunit B11)
- SGCD (sarcoglycan delta)
- COL3A1 (collagen type III alpha 1 chain)
- RSAD2 (radical S-adenosyl methionine domain containing 2)
- GATA6 (GATA binding protein 6)
- RNF220 (ring finger protein 220)
- CITED2 (Cbp/p300 interacting transactivator with ED-rich tail 2)
- MT-CYB (mitochondrially encoded cytochrome b)
- RRAGC (Ras related GTP binding C)
- FKTN (fukutin)
- ABCA1 (ATP binding cassette subfamily A member 1)
- SHMT2 (serine hydroxymethyltransferase 2)
- CETP (cholesteryl ester transfer protein)
- LAMA4 (laminin subunit alpha 4)
- MYLK2 (myosin light chain kinase 2)
- LPA (lipoprotein(a))
- RAF1 (Raf-1 proto-oncogene, serine/threonine kinase)
- FNIP1 (folliculin interacting protein 1)
- PSEN2 (presenilin 2)
- KIF20A (kinesin family member 20A)
- FOXE3 (forkhead box E3)
- OPA1 (OPA1 mitochondrial dynamin like GTPase)
- TLL1 (tolloid like 1)
- APOA1 (apolipoprotein A1)
- ACADVL (acyl-CoA dehydrogenase very long chain)
- GATA4 (GATA binding protein 4)
- APOB (apolipoprotein B)
- PPCS (phosphopantothenoylcysteine synthetase)
- MAP2K1 (mitogen-activated protein kinase kinase 1)
- CRYAB (crystallin alpha B)
- CAP2 (cyclase associated actin cytoskeleton regulatory protein 2)
- MYO6 (myosin VI)
- VEZF1 (vascular endothelial zinc finger 1)
- FKRP (fukutin related protein)
- RRAGD (Ras related GTP binding D)
- MAP2K2 (mitogen-activated protein kinase kinase 2)
- AARS2 (alanyl-tRNA synthetase 2, mitochondrial)
- THSD4 (thrombospondin type 1 domain containing 4)
- FHOD3 (formin homology 2 domain containing 3)
- TBX5 (T-box transcription factor 5)
- PSEN1 (presenilin 1)
- BGN (biglycan)
- TSFM (Ts translation elongation factor, mitochondrial)
- SLC25A4 (solute carrier family 25 member 4)
- EMD (emerin)
- CDH2 (cadherin 2)
- MT-ATP6 (mitochondrially encoded ATP synthase 6)
- LDLRAP1 (low density lipoprotein receptor adaptor protein 1)
- MFAP5 (microfibril associated protein 5)
- MYPN (myopalladin)
- PPP1R13L (protein phosphatase 1 regulatory subunit 13 like)
- MT-ATP8 (mitochondrially encoded ATP synthase 8)
- LOX (lysyl oxidase)
- AGK (acylglycerol kinase)
- GATAD1 (GATA zinc finger domain containing 1)
- KRAS (KRas proto-oncogene, GTPase)
- EYA4 (EYA transcriptional coactivator and phosphatase 4)
- SLC6A6 (solute carrier family 6 member 6)
- APOBR (apolipoprotein B receptor)
- ZFPM2 (zinc finger protein, FOG family member 2)
- GTPBP3 (GTP binding protein 3, mitochondrial)
- TMPO (thymopoietin)
- ZFHX3 (zinc finger homeobox 3)
- GET3 (guided entry of tail-anchored proteins factor 3, ATPase)
- KLHL24 (kelch like family member 24)
- BRAF (B-Raf proto-oncogene, serine/threonine kinase)
- SCO2 (synthesis of cytochrome C oxidase 2)
- TGFB2 (transforming growth factor beta 2)
- GRM7 (glutamate metabotropic receptor 7)
- DNAJC19 (DnaJ heat shock protein family (Hsp40) member C19)
- ALPK3 (alpha kinase 3)
- MTO1 (mitochondrial tRNA translation optimization 1)
- CORIN (corin, serine peptidase)
- SDHA (succinate dehydrogenase complex flavoprotein subunit A)

Genes annotated directly: confidence 5, MedlinePlus | confidence 4, UniProtKB-KW (86):
ABCC9, ACTA2, ACTC1, ACTN2, AKAP9, ANK2, BAG3, BAG5, CACNA1C, CACNB2, CALM1, CALM2, CALM3, CALR3, CAV3, CSRP3, CTNNA3, DES, DMD, DSC2, DSG2, DSP, DTNA, FBN1, FLII,
FLNC, GJA5, GPD1L, HCN4, JPH2, JUP, KCNA5, KCND3, KCNE1, KCNE2, KCNE3, KCNH2, KCNJ2, KCNJ5, KCNQ1, LDB3, LMNA, LMOD2, MIB1, MYBPC3, MYH11, MYH6, MYH7, MYL2, MYL3,
MYL4, MYLK, MYOZ2, MYZAP, NEXN, NKX2-5, NUP155, PKP2, PLN, PRDM16, PRKAG2, PRKG1, RBM20, RPL3L, RYR2, SCN1B, SCN2B, SCN3B, SCN4B, SCN5A, SMAD3, SNTA1, TAFAZZIN, TBX20, TCAP,
TGFB3, TGFBR1, TGFBR2, TMEM43, TNNC1, TNNI3, TNNI3K, TNNT2, TPM1, TTN, VCL

Genes annotated directly: confidence 5, MedlinePlus (31):
CCM2 BMPR1B PPA2 CAV1 SCN9A EIF2AK4 PLEKHM2 TECRL RANGRF FLNA TFAP2B CBLN2 NRAP CASQ2 SMAD9 ITPKC CACNA2D1 KCNK3 KCNJ8 KCNE5 ELN TRPM4 MYLK3 SLMAP BMPR2
ENG RNF213 PDCD10 ACVRL1 KRIT1 TEK

Genes annotated directly: confidence 4, AmyCo | confidence 5, MedlinePlus (4):
ITM2B, TTR, CST3, APP

Genes annotated directly: confidence 4, AmyCo (10):
AGRN APCS APOE CLU GPC1 HSPG2 SDC1 SDC2 SDC3 SERPINA3
